# protein phosphatase type 1 complex

Organism: Sus scrofa
Source: Gene Ontology annotations
Aspect: cellular component
Evidence codes: IBA biological aspect of ancestor; IEA electronic annotation

A protein complex that possesses magnesium-dependent protein serine/threonine phosphatase (AMD phosphatase) activity, and consists of a catalytic subunit and one or more regulatory subunits that dictates the phosphatase's substrate specificity, function, and activity.

Genes annotated directly (4):
- PPP1R15A (protein phosphatase 1 regulatory subunit 15A): part of, IBA; IEA
- PPP1R15B (protein phosphatase 1 regulatory subunit 15B): part of, IBA; IEA
- PPP1R3B (protein phosphatase 1 regulatory subunit 3B): part of, IEA; IBA
- PPP1R3G (protein phosphatase 1 regulatory subunit 3G): part of, IBA; IEA

Genes annotated directly: part of, IEA (4):
KRAS, NCK1, PPP1CC, SHOC2

Genes annotated directly: part of, IBA (5):
- PPP1R3A (protein phosphatase 1 regulatory subunit 3A)
- PPP1R3C (protein phosphatase 1 regulatory subunit 3C)
- PPP1R3D (protein phosphatase 1 regulatory subunit 3D)
- PPP1R3E (protein phosphatase 1 regulatory subunit 3E)
- PPP1R3F (protein phosphatase 1 regulatory subunit 3F)

Further genes annotated to more specific terms (6):
- WDR82 (WD repeat domain 82)
- TOX4 (TOX high mobility group box family member 4)
- PPP1R12A (protein phosphatase 1 regulatory subunit 12A)
- PRR3 (proline rich 3)
- PPP1CB (protein phosphatase 1 catalytic subunit beta)
- PPP1R10 (protein phosphatase 1 regulatory subunit 10)

Identifier: GO:0000164
Parent terms: is a protein serine/threonine phosphatase complex; part of cytoplasm
Child terms with annotated genes: PTW/PP1 phosphatase complex (7)
